# homocysteine desulfhydrase activity

Organism: Danio rerio
Source: Gene Ontology annotations
Aspect: molecular function
Evidence codes: IEA electronic annotation

Catalysis of the reaction: L-homocysteine + H2O = 2-oxobutanoate + hydrogen sulfide + NH4+ + H+.

Genes annotated directly (2):
- cth (cystathionase (cystathionine gamma-lyase)): enables, IEA
- cthl (cystathionase (cystathionine gamma-lyase), like): enables, IEA

Identifier: GO:0047982
Parent terms: is a carbon-sulfur lyase activity
